Regulatory T(Treg) cell_Bile duct_Human
Homo sapiens, Harmonizome dataset CellMarker Gene-Cell Type Associations

Regulatory T(Treg) cell cell from Bile duct tissue from Human (CL_0000815) (CellMarker)

Set type: cell type
Association: gene-cell type associations by data aggregation
Measurement: association by data aggregation

Genes (8):
ENTPD1 HAVCR2 PDCD1 CD8A CD4 IL2RA GZMB FOXP3
